Organism: Xenopus tropicalis
Source: Gene Ontology annotations
Aspect: biological process
Evidence codes: IBA biological aspect of ancestor; ISS sequence or structural similarity

Genes annotated directly (2):
- skic2 (SKI2 subunit of superkiller complex): involved in, IBA
- skic8 (SKI8 subunit of superkiller complex): acts upstream of or within, ISS

GO term: nuclear-transcribed mRNA catabolic process, 3'-5' exonucleolytic nonsense-mediated decay
The chemical reactions and pathways resulting in the breakdown of the nuclear-transcribed mRNA transcript body of an mRNA in which an amino-acid codon has changed to a nonsense codon; occurs when the 3' end is not protected by a 3'-poly(A) tail; degradation proceeds in the 3' to 5' direction.
Identifier: GO:0070478
Synonyms: 3'-5' NMD; 3'-5' nonsense-mediated decay; 3'-5' nonsense-mediated mRNA decay; nuclear-transcribed mRNA breakdown, 3'-5' exonucleolytic nonsense-mediated decay; nuclear-transcribed mRNA catabolism, 3'-5' exonucleolytic nonsense-mediated decay; nuclear-transcribed mRNA degradation, 3'-5' exonucleolytic nonsense-mediated decay
Parent terms: is a nuclear-transcribed mRNA catabolic process, nonsense-mediated decay
